microRNA set: medium-chain fatty acid catabolic process (GO:0051793)
Species: Homo sapiens
Database: miEAA, GO Annotations indirect mature

microRNAs (118):
- hsa-miR-106b-5p
- hsa-miR-1224-3p
- hsa-miR-1244
- hsa-miR-1252-3p
- hsa-miR-1252-5p
- hsa-miR-1260a
- hsa-miR-1260b
- hsa-miR-1264
- hsa-miR-127-5p
- hsa-miR-128-3p
- hsa-miR-1294
- hsa-miR-1307-3p
- hsa-miR-1343-3p
- hsa-miR-150-5p
- hsa-miR-15a-5p
- hsa-miR-15b-5p
- hsa-miR-16-5p
- hsa-miR-17-5p
- hsa-miR-1827
- hsa-miR-186-5p
- hsa-miR-195-5p
- hsa-miR-196a-5p
- hsa-miR-196b-5p
- hsa-miR-1976
- hsa-miR-20a-5p
- hsa-miR-20b-5p
- hsa-miR-2116-3p
- hsa-miR-218-5p
- hsa-miR-221-3p
- hsa-miR-23a-5p
- hsa-miR-23b-5p
- hsa-miR-24-3p
- hsa-miR-2467-3p
- hsa-miR-26a-1-3p
- hsa-miR-26a-2-3p
- hsa-miR-26a-5p
- hsa-miR-26b-5p
- hsa-miR-3133
- hsa-miR-3155a
- hsa-miR-3155b
- hsa-miR-3161
- hsa-miR-335-5p
- hsa-miR-33a-3p
- hsa-miR-33a-5p
- hsa-miR-33b-5p
- hsa-miR-340-3p
- hsa-miR-3646
- hsa-miR-3919
- hsa-miR-424-5p
- hsa-miR-4271
- hsa-miR-4284
- hsa-miR-4476
- hsa-miR-449c-3p
- hsa-miR-4533
- hsa-miR-4638-5p
- hsa-miR-4684-3p
- hsa-miR-4710
- hsa-miR-4713-5p
- hsa-miR-4725-3p
- hsa-miR-4747-5p
- hsa-miR-4756-3p
- hsa-miR-4772-3p
- hsa-miR-484
- hsa-miR-493-3p
- hsa-miR-497-5p
- hsa-miR-498-5p
- hsa-miR-514a-3p
- hsa-miR-514b-3p
- hsa-miR-518a-5p
- hsa-miR-5196-5p
- hsa-miR-519d-3p
- hsa-miR-527
- hsa-miR-532-3p
- hsa-miR-548ac
- hsa-miR-548ae-3p
- hsa-miR-548ag
- hsa-miR-548ah-3p
- hsa-miR-548ai
- hsa-miR-548aj-3p
- hsa-miR-548am-3p
- hsa-miR-548aq-3p
- hsa-miR-548aw
- hsa-miR-548ba
- hsa-miR-548bb-3p
- hsa-miR-548d-3p
- hsa-miR-548h-3p
- hsa-miR-548j-3p
- hsa-miR-548x-3p
- hsa-miR-548z
- hsa-miR-5571-5p
- hsa-miR-561-5p
- hsa-miR-570-5p
- hsa-miR-599
- hsa-miR-6134
- hsa-miR-629-3p
- hsa-miR-6741-3p
- hsa-miR-6742-3p
- hsa-miR-6758-5p
- hsa-miR-6780b-5p
- hsa-miR-6783-3p
- hsa-miR-6783-5p
- hsa-miR-6827-3p
- hsa-miR-6828-5p
- hsa-miR-6830-5p
- hsa-miR-6838-5p
- hsa-miR-6852-5p
- hsa-miR-6856-5p
- hsa-miR-6867-3p
- hsa-miR-6876-5p
- hsa-miR-6890-3p
- hsa-miR-7854-3p
- hsa-miR-8080
- hsa-miR-8086
- hsa-miR-922
- hsa-miR-92a-3p
- hsa-miR-93-5p
- hsa-miR-939-3p
- hsa-miR-98-5p
